Organism: Homo sapiens
Source: Rat Genome Database disease ontology annotations
Evidence codes: EXP inferred from experiment; IAGP association of genotype and phenotype; ISO sequence orthology

Genes annotated directly (5):
- ABO (ABO, alpha 1-3-N-acetylgalactosaminyltransferase and alpha 1-3-galactosyltransferase): IAGP PMID:2142987
- ALB (albumin): EXP from CTD PMID:24270252
- HBB (hemoglobin subunit beta): EXP from CTD PMID:24270252
- IL5 (interleukin 5): ISO PMID:21912714
- TF (transferrin): EXP from CTD PMID:24270252

Further genes annotated to more specific terms (10):
- TIMD4 (T cell immunoglobulin and mucin domain containing 4)
- IGF2 (insulin like growth factor 2)
- TLR2 (toll like receptor 2)
- HLA-DRB1 (major histocompatibility complex, class II, DR beta 1)
- HBA2 (hemoglobin subunit alpha 2)
- IL4 (interleukin 4)
- PDCD1 (programmed cell death 1)
- CD274 (CD274 molecule)
- HLA-DQB1 (major histocompatibility complex, class II, DQ beta 1)
- TLR4 (toll like receptor 4)

Disease: echinococcosis
A parasitic helminthiasis infectious disease that involves parasitic infection of humans and domestic animals caused by the larval stages of tapeworms of the genus Echinococcus in the liver, lungs, spleen, brain, heart and kidneys.
Identifier: DOID:1496
Synonyms: echinococcal disease; echinococcoses; Hydatid Cyst; Hydatid Cysts; hydatid disease; Hydatidoses
Parent terms: is a parasitic helminthiasis infectious disease; is a Cestode Infections
Child terms with annotated genes: alveolar echinococcosis (5); cystic echinococcosis (6); Hepatic Echinococcosis (7)
